Organism: Homo sapiens
Source: Human Phenotype Ontology gene annotations

Genes with this phenotype in their diseases (2):
- TRPS1 (transcriptional repressor GATA binding 1): trichorhinophalangeal syndrome type I (OMIM:190350); trichorhinophalangeal syndrome, type III (OMIM:190351)
- TBX4 (T-box transcription factor 4): 17q23.1q23.2 microdeletion syndrome (ORPHA:261279, occasional)

Phenotype: Coxa magna
Widening of the femoral head and neck.
Identifier: HP:0003279
Parent terms: is a Abnormal hip bone morphology
